# Cuprizone

Organism: Homo sapiens
Source: DSigDB
Evidence: text mining of abstracts

Genes named with it (7):
- CYREN (cell cycle regulator of NHEJ): PMID 21590726, 22056461, 23943390, 23278660, 20537877
- EFEMP2 (EGF-like fibulin extracellular matrix protein 2): PMID 23990221, 20437527, 23558591, 21951366, 23647102, 24190599
- FGF13 (fibroblast growth factor 13): PMID 21343885, 21343885, 21971527, 23684572, 23684572, 21818353
- GFAP (glial fibrillary acidic protein): PMID 21276029, 20437527, 23862116, 23970812, 21976503, 24137109
- IGFBP1 (insulin like growth factor binding protein 1): PMID 21971527, 23650566, 23650566, 21818353, 21818353
- MTR (5-methyltetrahydrofolate-homocysteine methyltransferase): PMID 19371354, 24659953, 23054589, 22072381, 24386344, 24174351
- OLIG2 (oligodendrocyte transcription factor 2): PMID 20063055, 22771621, 23456519, 23862116, 22555017, 23359803
